# mir-218

Organism: Sus scrofa
Source: miEAA, miRBase Family precursor

microRNAs (3):
ssc-mir-218-1, ssc-mir-218-2, ssc-mir-218b
